microRNA set: HAND1
Species: Homo sapiens
Database: miEAA, miRTarBase mature

microRNAs (32):
- hsa-miR-202-3p
- hsa-miR-4655-5p
- hsa-miR-4650-3p
- hsa-let-7g-5p
- hsa-let-7b-5p
- hsa-let-7a-5p
- hsa-miR-450a-2-3p
- hsa-miR-4450
- hsa-miR-98-5p
- hsa-let-7f-5p
- hsa-let-7c-5p
- hsa-miR-92a-1-5p
- hsa-miR-4458
- hsa-miR-1207-5p
- hsa-miR-6763-5p
- hsa-miR-7150
- hsa-miR-4736
- hsa-miR-4500
- hsa-miR-3150a-3p
- hsa-let-7d-5p
- hsa-miR-877-5p
- hsa-miR-4763-3p
- hsa-miR-3927-3p
- hsa-miR-6857-5p
- hsa-miR-196a-5p
- hsa-let-7i-5p
- hsa-let-7e-5p
- hsa-miR-6810-5p
- hsa-miR-499b-5p
- hsa-miR-2110
- hsa-miR-296-3p
- hsa-miR-6831-5p
